# Hepatic Encephalopathy

Organism: Homo sapiens
Source: Enrichr library GeDiPNet 2023
Set type: genes associated with a disease
Resource: http://gedipnet.bicnirrh.res.in/

Genes (19):
- PRKDC (protein kinase, DNA-activated, catalytic subunit)
- SH2D1A (SH2 domain containing 1A)
- GABRG2 (gamma-aminobutyric acid type A receptor subunit gamma2)
- GABRB1 (gamma-aminobutyric acid type A receptor subunit beta1)
- NOS1 (nitric oxide synthase 1)
- TSPO (translocator protein)
- PCK1 (phosphoenolpyruvate carboxykinase 1)
- GC (GC vitamin D binding protein)
- TNF (tumor necrosis factor)
- MAOB (monoamine oxidase B)
- XIAP (X-linked inhibitor of apoptosis)
- MAOA (monoamine oxidase A)
- SLC25A13 (solute carrier family 25 member 13)
- GLUL (glutamate-ammonia ligase)
- LTA (lymphotoxin alpha)
- DLD (dihydrolipoamide dehydrogenase)
- OPRM1 (opioid receptor mu 1)
- GABRA1 (gamma-aminobutyric acid type A receptor subunit alpha1)
- NBAS (NBAS subunit of NRZ tethering complex)
